Gene set: PMC7500440 F1
Species: Homo sapiens
Database: Enrichr library PFOCR Pathways 2023
Study: PMC7500440
Set type: genes read from a pathway figure of a published paper
Resource: https://pfocr.wikipathways.org/

Genes (9):
- ARG1 (arginase 1)
- C2 (complement C2)
- CD4 (CD4 molecule)
- COIL (coilin)
- CXCR1 (C-X-C motif chemokine receptor 1)
- CXCR2 (C-X-C motif chemokine receptor 2)
- EGF (epidermal growth factor)
- IRS1 (insulin receptor substrate 1)
- MMP9 (matrix metallopeptidase 9)
